Progressive non-fluent aphasia
Homo sapiens, Orphanet rare diseases and associated genes

Progressive non-fluent aphasia (PNFA) is a form of frontotemporal dementia (FTD), characterized by agrammatism, laborious speech, alexia, and agraphia, frequently accompanied by apraxia of speech (AOS). Language comprehension is relatively preserved.

Identifier: ORPHA:100070
Parent terms: is a Frontotemporal dementia; is a Frontotemporal neurodegeneration with movement disorder; is a Primary progressive aphasia

Associated genes (8):
- C9orf72 (C9orf72-SMCR8 complex subunit): major susceptibility factor, (not yet assessed) PMID:23597030
- CHMP2B (charged multivesicular body protein 2B): major susceptibility factor, PMID:23597030
- GRN (granulin precursor): major susceptibility factor, PMID:23597030
- MAPT (microtubule associated protein tau): major susceptibility factor, PMID:23597030
- PSEN1 (presenilin 1): disease-causing germline mutation(s), PMID:15122701
- TMEM106B (transmembrane protein 106B): major susceptibility factor, PMID:27543298 PMID:21614538
- TREM2 (triggering receptor expressed on myeloid cells 2): major susceptibility factor, PMID:25042114
- VCP (valosin containing protein): major susceptibility factor, (not yet assessed) PMID:23597030
